Organism: Homo sapiens
Source: ChEA3, GTEx co-expression library
Content: the 300 genes whose expression follows the factor's most closely across GTEx samples

Co-expressed genes (300):
RPP14, CUL5, CCDC43, NIPSNAP2, PROB1, VWA8, CHCHD3, ANO5, DTWD2, MRS2, SUCLA2, MYPN, UBR3, ZYG11B, NT5C1A, TMEM143, VDAC1, PDHX, GYS1, GRSF1, TRDN, PCBD2, ZNF106, NNT, LRRC2,
PPP1R3A, DCAF6, POPDC3, AFG3L2, KPNA4, RPL3L, SLC25A12, QRSL1, HCCS, BTBD1, RTN4IP1, PGM1, ENO3, USP13, KBTBD12, PDE4DIP, NDUFS1, MRPL15, TRIM54, OBSCN, MRPL1, SMYD1, MYOM1, FSD2, PTGES3L,
UBE3A, ASB10, ASB11, SYPL2, UBE2D4, KPNA3, MRPS30, CAV3, PFKM, SRL, MTERF3, LMOD3, RPUSD4, MYOM3, PLPP7, JPH1, ASB8, C5orf22, CLIC5, FASTKD5, ACTN2, GIN1, ANKRD39, ALPK3, ASB2,
GTPBP8, LRRC39, CACNA2D1, ADSL, RBM18, TXLNB, FEM1A, CAVIN4, ENDOG, COQ3, MAPDA, CAP2, TMEM38A, PRKAA2, GOT2, CMYA5, GNPAT, C10orf71, PYGM, ASB12, NARS2, USO1, UNC45B, SLC25A46, VDAC3,
KCNJ11, WWP1, FKBP3, GFM1, USP28, CS, SLC29A2, E2F6, CKM, DLAT, L2HGDH, MRPS9, RBM24, MYO18B, PHTF2, ASB15, SH3BGR, TIMM21, APOBEC2, MTLN, PHKB, AGL, KCNA7, UQCRFS1, TTN,
MACROD1, TRIM72, CAND2, PHKG1, ACADM, RRAGD, MYOT, AIMP2, PKIA, MDH2, EYA4, UTP11, SAMM50, STYXL2, PERM1, ADSS1, RNFT1-DT, MYOZ1, NMNAT1, UQCRC2, COX10, TRMT61B, MRPS18B, CASQ1, TAF12-DT,
RAPSN, RNF123, TTC33, MB, MYO18A, CFL2, FITM1, CUL4A, NRAP, TNNC1, USF3, LRRC20, HMGN3-AS1, ANKRD23, NAA30, FNDC5, MRPL46, LBX1, RPP25L, MYL1, ACO2, GUF1, COQ8A, MNAT1, COQ10A,
HJV, TBCE, MTIF2, ATP2A2, DCUN1D2, NDUFA9, PACSIN3, FBXO40, MRPL58, TMOD4, IMMT, ZC3HC1, SPTB, DDX1, MRPS17, KPNA1, MTRES1, RAB12, ASB16, MAPK12, PRKN, RWDD2B, SYNPO2L, ZFP3, ACTA1,
PTCD2, MRPS28, PHYH, TMEM38B, RAD23A, NXPE3, EIF2B3, SMPX, RTN2, ATE1, SATL1, FASTKD2, MRPS10, ASB14, CACNG6, PLAA, DUSP29, POPDC1, PDHB, LMOD2, PDLIM5, PARVB, BRF2, OGDH, DLD,
STAC3, SPAG7, SIX4, FHL3, KLHL34, KRABD2, MRPS7, JSRP1, IDI2, CACNA1S, SCHIP1, TNNT1, LRRC47, C19orf47, GPD1L, SGCG, PRKAG3, ZNF774, LYRM7, TCAP, ART1, XTBD1, LRRC14B, DUSP13B, SRPK3,
ASNSD1, PSMD7, NDUFAF6, NFE2L1, PHKA1, CKMT2, EPM2A, CUTC, VTA1, PPP2R3A, DPF3, KLHL38, KLHL41, ENAM, MYBPC2, CHCHD4, COQ5, TNNI2, RYR1, TPM3, COPS5, CACNG1, APOOL, PDK2, DNASE1L1,
PDCD2L, COQ6, ILRUN, CHRNB1, GFM2, UQCC6, PUDP, NIPSNAP3B, TMEM182, RGS9BP, MYL11, HADHB, YAF2, LDB3, KBTBD13, LINC01372, MYOM2, C22orf39, MRPS22, MRPS35, SOX9-AS1, NUDT19, FILIP1, RRP15, FAM185A

Transcription factor: ZNF41 (zinc finger protein 41)
